Epithelial cell, Serum exosome, Undefined
Homo sapiens, CellMarker 2.0

Cell Ontology: CL:0000066
Papers: Tumor-suppressive circRHOBTB3 is excreted out of cells via exosome to sustain colorectal cancer cell fitness. Molecular cancer 2022 (PMID 35148775)
Tissue: Serum exosome
Condition: Undefined

Marker genes (1):
- E-cadherin: experiment (PMID 35148775)
